Disease: mitral valve prolapse, myxomatous 2
Species: Homo sapiens
Database: GenCC gene-disease validity submissions
Identifier: MONDO:0011915

Genes (1):
- DCHS1 (dachsous cadherin-related 1): strong (autosomal dominant, Labcorp Genetics (formerly Invitae)) PMID:24056717 PMID:26258302
